Organism: Mus musculus
Source: UniBind robust binding sites (part 1 of 5)
Method: ChIP-seq peaks with a well-placed motif match, within 1000 bases of a transcription start site; from most of the collection's experiments

Genes with a site, most supported first (12118):
Xkr4, Dst, Uggt1, Tgfbrap1, AI597479, Gls, Gm973, Plekhm3, Fn1, Apol7d, Gm38277, Lrrfip1, Gm37759, ENSMUSG00000096851, Gm9530, Creg1, Alyref2, ENSMUSG00000094668, Zbtb18, A730013G03Rik, 4930503O07Rik, Gm30906, Hsf2, 4930467K11Rik, P4ha1,
Ptbp1, E130317F20Rik, Gm48427, Gm33782, Gm30539, Mbd6, ENSMUSG00000092593, Naca, Xbp1, Cfap144, Rai1, Mfap4, Hs3st3b1, Myo18a, Mettl2, Snord104, Gm22711, ENSMUSG00000105884, Btbd17, Jpt1, Smim5, Fasn, Gm47733, 3110056K07Rik, Arid4a,
Mnat1, Dcaf5, Gstz1, Pomt2, Gm48890, H4c9, Gm47157, ENSMUSG00000100022, Gcnt2, Smim13, Gadd45g, Naa35, Platr25, Gm47602, Cdk20, ENSMUSG00000113696, ENSMUSG00000081816, ENSMUSG00000089827, Mccc2, Mast4, A430057M04Rik, Comtd1, Ankrd28, Cpap, Esd,
Diaph3, Cln5, Tmtc4, Azin1, Gm49077, Mafa, Micall1, Septin3, Dennd6b, AU021063, Slc61a1, Cbx5, Tfap4, Gspt1, Mir1945, Fgd4, Gm49595, Sdf2l1, Rimbp3, Crkl, Ephb3, Pigz, Gm49731, Zdhhc23, Cfap44,
Jam2, Afdn, Zfp983, ENSMUSG00000117070, Gm26885, Brd4, Gm26549, Ptprs, Fbxl17, ENSMUSG00000117351, Nrxn1, Svil, ENSMUSG00000118380, Lrrtm2, Tcerg1, Mcc, A930012L18Rik, Pcx, B3gat3, Pank1, Mms19, ENSMUSG00000089004, Ablim1, B230217O12Rik, Dclre1c,
Frmd4a, Arl5b, Nsun6, Dnajc1, Rabl6, Dnlz, ENSMUSG00000086779, Surf6, Miga2, Gpr107, D330023K18Rik, Pkp4, Tcp11l1, Zfp106, Sema6d, Fam110a, Id1, ENSMUSG00000080415, Nkain4, Gm14341, Tpd52l2, Maml3, Gm30074, Erich6, Schip1,
Gm12524, Ank2, 4933401H06Rik, ENSMUSG00000086708, Chd7, Ankrd6, Aco1, ENSMUSG00000087077, Rgs3, Sgip1, ENSMUSG00000077323, Gm28872, Ephb2, Cdk11b, Gm16023, ENSMUSG00000086769, Tmub1, ENSMUSG00000105858, Wfs1, Pgm2, Uba6, Rufy3, Coq2, Gm43333, Btbd8,
ENSMUSG00000107353, Clip1, Gm43797, Cdk2ap1, Gusb, Rpa3, Umad1, Gm45062, Akr1b1, Cald1, Scrn1, Abcg2, ENSMUSG00000045095, Arl6ip5, Cntn6, Gm44190, Lgi4, Zfp715, Zfp175, Akap13, Zfp592, Gm44967, ENSMUSG00000108861, Tsku, ENSMUSG00000109107,
Syt17, Sbk1, Ypel3, ENSMUSG00000055323, Taok2, Tmem219, Bckdk, Prss36, Gm38321, Dhcr7, Gm31135, Smim18, Gm38414, Mtus1, Pcm1, Stox2, Zfp963, Tmem38a, Smim7, Gpt2, Hydin, ENSMUSG00000097409, Gm26971, Map1lc3b, Cbfa2t3,
Ankrd11, 2810013P06Rik, Spg7, Slc37a2, Gm48081, Poglut3, ENSMUSG00000074284, Neil1, Parp16, Leo1, Slc17a5, Clasp2, Tmem185a, Sh3bgrl, Tceal9, Gpm6b, Snhg6, Eif5b, Txndc9, ENSMUSG00000097063, Fhl2, Hecw2, Stradb, Trak2, ENSMUSG00000102140,
Idh1, Abcb6, Gm37541, B230216N24Rik, ENSMUSG00000101224, Dstyk, Plekha6, Rgs8, Gm7626, Rxrg, Ppox, Usp21, Usf1, Gm37542, Disp1, Kctd3, Rps6kc1, Utrn, Abracl, Gm6884, ENSMUSG00000111950, Amd1, Cep57l1, Sesn1, Grik2,
Fabp7, Lims1, Ranbp2, Spock2, Chst3, Vsir, Krtap10-34, Sgta, Chst11, 1700113H08Rik, Gm48591, Gm35696, Timeless, Cs, Rnf215, Wwc1, Gm12224, Zfp672, ENSMUSG00000087347, Gm24887, Rhot1, Spag9, Fzd2, Mrc2, Slc38a10,
ENSMUSG00000085636, Slc25a10, ENSMUSG00000086929, Lratd1, Rrm2, Nfkbia, Pax9, Dhrs7, Ttll5, Erg28, Tshr, ENSMUSG00000086689, Rapgef5, Gm33630, Rbm24, Zfp369, Gm28557, Irx1, Clptm1l, ENSMUSG00000114379, ENSMUSG00000097828, Ccno, Nnt, ENSMUSG00000116207, ENSMUSG00000114532,
Nr1d2, Gm26660, Gm7778, Efs, Jph4, Tnfrsf19, 1700108F19Rik, Ednrb, ENSMUSG00000115146, Ropn1l, Gm49208, Eny2, Nudcd1, Has2, Has2os, ENSMUSG00000091412, Gm9568, ENSMUSG00000084864, Pdxp, Nfam1, Rabl2, Drc2, Nckap5l, Atp5mc2, Mir688,
Carhsp1, Il1rap, Pak2, 4932412D23Rik, Tagln3, Gm25986, Vgll3, ENSMUSG00000102344, Rcan1, 6530411M01Rik, Gm5091, Lix1, E4f1, ENSMUSG00000013562, Ptk7, Tgif1, Gm49985, Atp6v1e2, Map3k8, 4833419F23Rik, Gm50096, Arhgap12, Epc1, Osbpl1a, Gm49970,
Zfp24, Jakmip2, Megf10, Rbm22, Camk2a, Arhgef37, Oacyl, Tcf4, Rab27b, St8sia5, Gm30889, Sptbn2, Mrpl11, Syvn1, Stip1, Osbp, Prune2, Apba1, Surf2, Surf1, Urm1, Gm27197, Tnfaip6, ENSMUSG00000054181, Fign,
Csrnp3, Gm28640, Neurod1, Pde1a, Phf21a, Qser1, G630016G05Rik, ENSMUSG00000086328, Kcnip3, Gpcpd1, Pak5, ENSMUSG00000082849, Gzf1, Mir1953, E2f1, Rbm39, Sdc4, Zfp663, Gm11476, Gnas, Mrgbp, Ppdpf, Myt1, Fabp5, Bhlhe22,
Ctso, Tmem131l, Rorc, Mindy1, H4c14, Gm38227, Dram2, Cept1, Gm43099, Gar1, Bmpr1b, Sh3glb1, Nexn, Tmem67, Nkain3, ENSMUSG00000092675, Slc25a51, Kdm4c, ENSMUSG00000085482, ENSMUSG00000028612, Btf3l4, Ttc39aos1, Elavl4, Cmpk1, Gm24045,
Urod, Hectd3, ENSMUSG00000084757, Wasf2, Gm29942, Hmgn2, Gale, Armc10, Fbxl13, ENSMUSG00000106269, Chpf2, 1700096K18Rik, Dpp6, Zfp513, Gpn1, ENSMUSG00000107142, Uvssa, Gm42966, Lcorl, Uchl1, Uchl1os, 1700019F05Rik, Usp46, ENSMUSG00000106735, Gm2861,
Prdm8, Slc49a3, Gm43579, Cux1, Lfng, Gm43703, Gm43150, Tex26, Wdr95, Gm15997, Foxp2, Cep41, Mrps33, ENSMUSG00000085412, Gm25726, Snca, Kcmf1, Gm43890, Zfp638, Snrnp27, Emc3, Fancd2, Tsen2, Lrtm2, Rad51ap1,
Ferry3, Zfp28, Strn4, Fkrp, Clasrp, Megf8, Zfp607b, Gm37452, Rcn3, Gm45669, Rccd1, ENSMUSG00000085080, P2ry2, Tub, Glrx3, Ifitm2, Gm45717, LTO1, Bc1, Snord13, ENSMUSG00000110178, ENSMUSG00000110374, Galntl6, Nr2f6, Elmod2,
Gm45778, Calr, ENSMUSG00000087685, ENSMUSG00000118643, Bbs2, Usb1, Zfp319, Gabarapl2, Cmip, Acsf3, Gm39271, Slc44a2, Gm39302, Yipf2, Timm29, Gm48801, Pus3, Msantd2, Tbrg1, Gm16096, Mir100hg, A030010E16Rik, Sidt2, A830035O19Rik, Usp28,
Tmprss5, ENSMUSG00000087801, Idh3a, Man2c1, Man2c1os, Fem1b, Atosa, Cilk1, Ripply2, Cep162, Ppp2r3a, Slc26a6, Nktr, Fundc1, Eda2r, Nap1l2, 5330434G04Rik, Sat1, Lypla1, Gm37988, Rb1cc1, ENSMUSG00000090031, Sulf1, Mir206, Lincmd1,
Arid5a, Lipt1, ENSMUSG00000103531, Mrps9, Tex30, Gm18303, Tmeff2, Mars2, Map2, ENSMUSG00000093843, Plcd4, Gm816, Mir6353, Chrng, Gm28199, Hes6, Otos, Kif1a, Relch, Pign, Nckap5, ENSMUSG00000099760, Slc45a3, Lgr6, Inava,
B3galt2, Tpr, Odr4, C230024C17Rik, ENSMUSG00000091993, Fmn2, Dusp10, 1700056E22Rik, Angel2, Utp25, G0s2, ENSMUSG00000111447, Arg1, ENSMUSG00000112758, 9030612E09Rik, Prep, Gm48123, 1110002J07Rik, Gm26576, Ado, Krtap10-33, Hacl2, Adat3, Scamp4, Btbd2,
Mir1191b, Zfp938, Mir7688, Tmcc3, 2310039L15Rik, Gm47719, Gm47718, Gm34574, Lgr5, Grip1, Rab5b, Cd63, Smtn, Zmiz2, Spred2, ENSMUSG00000087474, Nsg2, Mat2b, Sqstm1, Phykpl, Jade2, Zfp692, Epn2, Borcs6, ENSMUSG00000072809,
Gm21988, Rnasek, Nxn, Abr, Blmh, Dhrs13, Dhrs13os, Spag5, Utp6, Synrg, Med13, Ankrd40, P3h4, Dusp3, Cfap97d1, Tmem101, Prr29, Cog1, Dnai2, H3f3b, Aanat, Pgs1, Cyth1, Tepsin, Ndufaf8,
ENSMUSG00000097627, Gm36495, Asap2, Gm31508, Brms1l, Actn1, Gm47766, Gm47080, Mark3, 2810029C07Rik, Gdi2, Gng4, Tbce, Trim27, ENSMUSG00000081576, H4c6, Gm33195, Gm33489, Gm47523, Mxd3, ENSMUSG00000096098, Glrx, Gpr150, ENSMUSG00000114639, Zbed3,
Iqgap2, Pelo, Il17rd, Gm18398, Bmpr1a, Ptger2, Mrpl52, Ppp1r3e, Nynrin, Micu2, ENSMUSG00000097303, Sacs, Dleu7, Mir6541, Fdft1, Ebf2, ENSMUSG00000093744, Kctd9, Cdca2, Wbp4, Elf1, Slain1, ENSMUSG00000093192, Pou4f1, Ndfip2,
Sox21, Sox21os1, Gm15941, Baalc, Trib1, ENSMUSG00000116498, Rbfox2, ENSMUSG00000116413, Eif3d, Scube1, Prr5, 5031439G07Rik, Gxylt1, Slc38a1, Rapgef3, 4930578M01Rik, Parn, Prkdc, Mcm4, Mapk1, Ece2, Gm46560, Tnk2, Adprh, ENSMUSG00000097576,
Gbe1, Atp5pf, A630089N07Rik, Zfp945, Mmp25, Gm53023, ENSMUSG00000117488, Gm50026, ENSMUSG00000117007, Zfp101, Ddr1, Abcf1, Mir6976, Ccnd3, Tfeb, Gm49923, Alk, Ttc7, 4833418N02Rik, Esco1, Gm29992, Gm50097, Apc, Gm10548, Ap3s1,
Atg12, Gm5095, Gm24514, Marchf3, Bvht, Tubb6, Psmg2, Cep76, ENSMUSG00000117984, Cxxc1, Top6bl, Rbm4b, Ccdc85b, Mus81, Ap5b1, Vps51, Fth1, ENSMUSG00000064032, Lrrc10b, Dtx4, Glis3, Scd1, Oga, Smndc1, ENSMUSG00000117768,
Prpf18, Camk1d, Il15ra, Gm38257, Commd3, Arhgap21, Gm13375, Sapcd2, Qsox2, Adamtsl2, ENSMUSG00000085087, ENSMUSG00000083533, Zeb2, Zeb2os, ENSMUSG00000098566, Lypd6, Rprm, Nr4a2, ENSMUSG00000064263, ENSMUSG00000052371, Cdin1, Gm13977, ENSMUSG00000099470, Bmf, Pdia3,
Catsper2, Galk2, Mtln, Chgb, Gm36967, Cst3, Gss, ENSMUSG00000085010, Adnp, 4930529I22Rik, Stx16, Ppp1r3d, Fam217b, Ect2, 1700125G22Rik, Nceh1, Fndc3b, Sox2ot, Mccc1, Mccc1os, Jade1, P2ry12, ENSMUSG00000103620, Etfdh, 4930579G24Rik,
Asic5, Tlr2, Mnd1, Trim2, Rit1, S100a16, Snx27, Arnt, Polr3gl, Mir760, Ndst4, ENSMUSG00000106130, Mir6380, Ttll7, C9orf72, ENSMUSG00000084828, ENSMUSG00000087142, Erp44, Invs, Hsdl2, Snx30, Slc31a2, Megf9, Lurap1l, Gm26968,
Cdkn2a, Elavl2, Caap1, Cdcp2, Lrp8os2, Yrdc, 1110065P20Rik, Eva1b, Trim62, Luzp1, Ubxn10, Arhgef10l, Gm13031, Park7, Gm16008, Cyp51, Insig1, Eif2b4, Snx17, Fgfr3, Rbpj, Tbc1d1, Klhl5, Sgcb, Gm43799,
Tmem165, Antxr2, Gm42759, ENSMUSG00000089809, Gbp8, Gm26519, Gm43353, Tmem119, Gm42797, Tchp, Naa25, Tmem120b, AI480526, Gm43483, Castor2, Gm15627, ENSMUSG00000072573, Ift22, Mospd3, ENSMUSG00000105408, Pcolce, ENSMUSG00000097559, Actb, ENSMUSG00000107164, Capza2,
Tmem229a, Trim24, Zc3hav1l, ENSMUSG00000093085, Cycs, 5430402O13Rik, Nt5c3, Rtkn, ENSMUSG00000107926, Cyp26b1, Klf15, ENSMUSG00000097834, Slc25a18, Gm43934, Phc1, Ccnd2, Clec2d, Six5, Numbl, ENSMUSG00000084974, Hnrnpl, Gm44702, Zfp74, 1700020L13Rik, Wdr62,
Nphs1, Kirrel2, Gm38285, Gm30684, ENSMUSG00000087914, Akt1s1, Tbc1d17, Mir707, Med25, Tead2, Gm32061, Gm28746, ENSMUSG00000108778, Zfp710, Emsy, Dgat2, Gdpd5, Xntrpc, Rnf121, Xndc1, Calca, Sox6, Ldaf1, ENSMUSG00000109445, Prkcb,
Prr14, Tacc2, Cpxm2, Gm15677, Tmem80, Deaf1, Mob2, Mrgpre, Ing1, ENSMUSG00000053979, Nsd3, Thap1, Sorbs2, ENSMUSG00000109930, Clcn3, Apela, Gm45886, Psd3, ENSMUSG00000080058, Abhd8, Mrpl34, Ier2, Chd9, Gm36670, Pdp2,
Gm33023, Dpep2, Pla2g15, Nqo1, Nob1, Gse1, Fam89a, Elof1, Gm18820, Gm47785, Siae, Spa17, ENSMUSG00000111726, Nectin1, ENSMUSG00000111570, Ttc12, Fdxacb1, Cfap68, Gm47887, Snx33, ENSMUSG00000111033, Cln6, ENSMUSG00000095738, Tpm1, Anxa2,
Tcf12, Prtg, Ccpg1, Pierce2, Gm47430, Ibtk, ENSMUSG00000103715, Slc9a9, Inka1, Pfkfb4, Gm38004, Mir6236, Glb1, Tmppe, Zbtb47, ENSMUSG00000097820, Gask1a, 1810030O07Rik, Ndufb11, Rbm10, Mecp2, Vbp1, Maged1, Tmem35a, 5730412P04Rik,
Vcf2, Nbdy, ENSMUSG00000109128, Sh3kbp1, Mid1, Gm16041, St18, Slco5a1, Paqr8, Lyg1, Gm16152, Tbc1d8, Gm28055, Inpp1, Stk17b, Mob4, Wdr12, Nbeal1, ENSMUSG00000103215, ENSMUSG00000100811, Mettl21a, Gm28982, ENSMUSG00000094655, Marchf4, Gm29358,
Tmbim1, Cyp27a1, Mir375, Obsl1, 4933407L21Rik, Dnajb3, Trpm8, LOC102637806, Dusp28, Mterf4, Gm28535, Fam174a, Tsn, Ralb, Insig2, Gm37174, Ccnt2, 2900009J06Rik, Zranb3, R3hdm1, Optc, Ipo9, Gm37099, Crb1, Rgs13,
Rnf2, Glul, Teddm2, Mir8114, Tor1aip1, Tor1aip2, Angptl1, Sec16b, Astn1, Gm37634, Pou2f1, Opn3, Chml, ENSMUSG00000093132, Acbd3, Ephx1, ENSMUSG00000102234, Gm37896, ENSMUSG00000104464, Pacc1, ENSMUSG00000094131, Hhat, Plxna2, A330023F24Rik, Cr1l,
Zbtb2, Tab2, Adgb, B230208H11Rik, Cited2, Map3k5, Slc2a12, 9330159F19Rik, Fig4, Ak9, Snx3, Ostm1, ENSMUSG00000055958, Dnajb12, Psap, Pcbd1, Ank3, Ube2d1, Pcdh15, Specc1l, ENSMUSG00000112864, Krtap10-30, Krtap10-31, Cfap410, 2610008E11Rik,
Cirbp, Csnk1g2, Ncln, BC024063, ENSMUSG00000112084, Gm37908, Nuak1, Gm47962, Ascl1, Mybpc1, Gm48085, Nav3, Csrp2, Yeats4, Gm48772, Rap1b, Grip1os3, Ppm1h, ENSMUSG00000040195, Baz2a, Stat2, Esyt1, Gm29585, Limk2, Tcn2,
Urgcp, Ogdh, Igfbp1, Pno1, Dnaaf10, Sertad2, Tmem17, Eml6, Chac2, Kcnmb1, Gm12148, Mapk9, Rapgef6, Cdc42se2, Sap30l, Or2t43, Snap47, Jmjd4, Mir6921, Trim16, Fbxw10, Dnah9, Gm12296, Ntn1, Mir22,
Tlcd1, Mir7653, Rab34, Slc46a1, ENSMUSG00000084969, Gdpd1, Gm11479, ENSMUSG00000095969, Mks1, Nme2, Rsad1, Gm11537, Kpnb1, Cwc25, Igfbp4, Krtap16-1, Acly, Dnajc7, Nkiras2, Vat1, Nbr1, Tmub2, Ddx5, Slc16a6, Wipi1,
Hid1, Sumo2, Nup85, Tmem94, Zacn-ps, Mfsd11, Srsf2, Septin9, Birc5, Socs3, Mir1932, ENSMUSG00000053613, Atad2b, Klhl29, 5033421B08Rik, Gm47391, Adi1, Myt1l, Pxdn, Hdac9, Dgkb, Gm34809, Nova1, Gemin2, Gm47490,
Dnaaf2, Vcpkmt, Map4k5, Trim9, ENSMUSG00000112945, Dact1, Akap5, Srsf5, ENSMUSG00000112880, Cox16, Psen1, Tmed8, Samd15, Efcab11, Tdp1, Gm24334, Cyp46a1, Evl, Mir543, Mir666, Ckb, Gli3, ENSMUSG00000113313, H4c12, Uqcrfs1,
Serpinb9, Gm48770, ENSMUSG00000114662, ENSMUSG00000113492, ENSMUSG00000097375, Gm37238, Bicd2, Gm31188, Unc5a, B230219D22Rik, ENSMUSG00000114490, Gm3325, Gm47469, Cast, Arb2a, ENSMUSG00000089940, Fam151b, Gm4814, Arsb, Gm47210, F2r, Gm29501, Map1b, Gm47158, Pik3r1,
AI197445, Pde4d, Map3k1, ENSMUSG00000085204, Sema3g, Dph3, Oxnad1, Rgr, ENSMUSG00000089021, ENSMUSG00000088769, Pabpn1, Zmym2, Mtmr6, Fbxo16, ENSMUSG00000115455, ENSMUSG00000115821, Zfr, Gm49114, Basp1, Gm5468, Myo10, Zfp622, Laptm4b, Ncald, Gm24751,
Gm49452, Utp23, Ntaq1, Mtss1, Phf20l1, Gpr20, Gfus, Gpaa1, Sharpin, Maf1, Dgat1, Arhgap39, Mfng, ENSMUSG00000097085, Gm10865, Cby1, Fam227a, Tef, Gm17597, Smim45, Ndufa6, Tcf20, Cdpf1, Tafa5, Chkb,
ENSMUSG00000079242, Gm44502, Slc2a13, Snora2b, Lmbr1l, Tns2, Gm49482, Adcy9, Gm24579, Snn, Ercc4, Tmem191, Thap7, Gm49785, Slc7a4, Dgcr2, Gm20518, Ranbp1, Cdc45, Ufd1, Alg3, Eef1akmt4, Eef1ece2, 2510009E07Rik, Etv5,
P3h2, 4632428C04Rik, ENSMUSG00000097621, Xxylt1, Kalrn, Ift57, Cblb, Zfp654, Cggbp1, Robo2, 4930553J12Rik, Epcip, Gm37016, Smim11, Hlcs, Vps26c, Hmgn1, Prdm15, Tfb1m, 1700102H20Rik, Rsph3b, Gm49719, Rsph3a, Gm1604a, Gm34684,
Agpat4, Zfp51, Gm49691, Zfp948, Pkd1, Tsc2, Nthl1, Tbl3, Antkmt, Def6, Gm36199, Adamts10, B3galt4, ENSMUSG00000086867, Ier3, Ppp1r10, Tnfrsf21, Rcan2, Cdc5l, B230354K17Rik, Tbcc, Satb1, Plin3, Uhrf1, Dus3l,
Tubb4a, Vapa, Ehd3, Rasgrp3, Sos1, Rpl21-ps7, Rhoq, ENSMUSG00000117414, Rab18, Rmc1, Mapre2, ENSMUSG00000086287, Ammecr1l, Sft2d3, ENSMUSG00000097413, Rbm27, Gm4013, Fem1c, Dmxl1, Synpo, Pcyox1l, Gm37774, Fbxo38, Spink10, Prdx1-ps,
Lipg, ENSMUSG00000090451, Mrpl21, Ighmbp2, Cpt1a, ENSMUSG00000024869, Gm16312, Nudt8, 4833408A19Rik, Rps6kb2, Rbm14, Gm21992, Zdhhc24, Sf1, ENSMUSG00000079467, Macrod1, Ganab, Tut1, Fam111a, Psat1, Pabir1, Smarca2, Rpp30, Ppp1r3c, ENSMUSG00000069554,
Fra10ac1, Entpd1, Cpn1, Scd2, Gm50337, Gm26644, ENSMUSG00000117848, Poll, Dpcd, Gm50196, Cfap58, Gpam, ENSMUSG00000118099, Gm32441, Gfra1, Nanos1, A230108P19Rik, Celf2, Rsu1, Gm13270, Carlr, Ndor1, Tmem203, Tprn, Slc2a6,
Tsc1, Med27, ENSMUSG00000075416, Fubp3, Plpp7, Mir3154, Mir199b, Slc25a25, Eeig1, Fpgs, Tor2a, Angptl2, Ralgps1, Arl5a, A430018G15Rik, Tanc1, Gm13572, Rbms1, Atp5mc3, ENSMUSG00000085015, Ube2e3, Serping1, Ptprj, Slc39a13, Dgkz,
4631405J19Rik, Ldlrad3, Fjx1, Prrg4, Eif3m, ENSMUSG00000098946, ENSMUSG00000099166, ENSMUSG00000099243, Pax6, Slc12a6, ENSMUSG00000096764, Gm13986, Ccdc9b, Knstrn, Vps39, Trp53bp1, Map1a, Gm14978, Gm22953, Stard7, Acoxl, Bcl2l11, Tmem87b, Vps16, Pced1a,
Lzts3, Mavs, Ankef1, Pcsk2, Pcsk2os1, Polr3f, Dzank1, Rbbp9, A930019D19Rik, Pygb, Sox12, Ttll9, Xkr7, ENSMUSG00000079001, Zfp341, ENSMUSG00000097602, Dlgap4, 4930405A21Rik, Tti1, Rprd1b, Snhg17, Ralgapb, Zhx3, Rbpjl, Sys1,
Zmynd8, ENSMUSG00000087648, Dok5, Zbp1, Mir124a-3, ENSMUSG00000098051, Pkia, Mir124-2hg, Mtfr1, Mynn, Ndufb5, Mrpl47, Gm42695, Gm11548, Ccna2, Gm5148, Pgrmc2, ENSMUSG00000103843, Elf2, Setd7, Gm26671, Siah2, 4930593A02Rik, Ppm1l, Bche,
Gask1b, Lrba, Khdc4, Gm43714, Zbtb7b, Celf3, Psmd4, Pias3, Gm42679, Csde1, Prmt6, ENSMUSG00000105509, Dph5, A930005H10Rik, Extl2, Slc30a7, Gpr88, Dbt, Znhit6, Dnajb4, St6galnac3, Depdc1a, Clvs1, Cfap418, ENSMUSG00000080359,
Pou3f2, Lyrm2, Rragd, Ubap2, Dctn3, Il11ra1, Vcp, Atosb, Unc13b, Frrs1l, Snapc3, Atg4c, Gm12802, Ttc39a, Cdkn2c, Tesk2, Zswim5, Ermap, Ctps1, Nfyc, Bmp8a, Thrap3, Zmym4, Gja4, Ythdf2,
Rps6ka1, Fam110d, Stmn1, ENSMUSG00000092812, Mir6403, Man1c1, Pnrc2, Camk2n1, Pla2g2c, 4933427I22Rik, Gm13206, Phf13, Plekhg5, Kcnab2, Nphp4, Ttc34, Pex10, Rer1, Morn1, Fndc10, Akap9, Napepld, Kcnh2, Gm26608, Cnpy1,
Pisd, Gm42851, Nop14, Grk4, Rgs12, Acox3, H2af-ps1, Tada2b, Cfap184, Mrfap1, Gm43020, Gm10441, Cckar, Gm43396, Gm43199, Smim14, Gm43552, ENSMUSG00000107195, N4bp2, ENSMUSG00000106978, Gabrg1, Atp10d, Slain2, ENSMUSG00000085858, Ankrd17,
Parm1, ENSMUSG00000067101, ENSMUSG00000090146, Vamp9, Arhgap24, ENSMUSG00000097877, Gm26692, ENSMUSG00000105421, Tmem175, Gak, Zfp605, Sez6l, Sgsm1, Cabp1, Srrm4, Gm37939, Pitpnm2, Rabgef1, Auts2, Mir7228, Tbl2, Baz1b, Spacdr, Sun1, Get4,
2210417A02Rik, Gm42791, 5930430L01Rik, ENSMUSG00000093317, Gm4876, Cped1, Tspan33, Gm14532, ENSMUSG00000029837, Dennd2a, Zyx, Gm44284, 2010310C07Rik, Zfp282, Repin1, Gm44965, Ccdc126, Osbpl3, Mir148a, Hoxa2, 5730596B20Rik, Gm16499, Tril, Chn2, 6430584L05Rik,
Fam13a, Igkv1-135, Rpia, Rnf103, Atoh8, Tgoln1, Ctnna2, Tacr1, Dctn1, Tet3, B230319C09Rik, C87436, Gm44418, Hdac11, Gm45217, Prickle2, Shq1, Lrrn1, Lmcd1, Gm44167, Cand2, Rpl32, Snora7a, Tmcc1, Zfp637,
Kdm5a, Gm16557, Tpi1, Prmt8, Foxm1, Rhno1, 2310001H17Rik, Gm47861, Gpr19, Atf7ip, Gm44140, Med21, Rdh13, Tmem238, Ssc5d, Clcn4, Mir5620, Pnma8b, Pnma8a, ENSMUSG00000108807, Gm44566, Eml2, Zfp235, Prx, ENSMUSG00000087371,
Dll3, Zfp30, Gm26920, Zfp566, Proser3, Mir9769, Kctd15, Gm12781, Gm44806, Ccne1, Pop4, Gm28453, Myh14, Vrk3, Zfp473, Gm45713, Flt3l, Tubgcp5, Gm27252, Klf13, Mtmr10, Gm45212, Tjp1, Gm45213, Pgpep1l,
Rgma, Gm7580, Mir9-3, Gm45169, Ap3s2, ENSMUSG00000097699, Pde8a, Homer2, Tmc3, Stard5, Gm16638, Tlnrd1, ENSMUSG00000054061, Gm15416, Usp35, Kctd21, Clns1a, Rsf1os2, Numa1, Stk33, 1700095J03Rik, ENSMUSG00000099803, Gm34225, B230311B06Rik, Gga2,
Gm44749, Zkscan2, Ino80e, Hirip3, Bcl7c, Mir762, Fbxl19, Stx4a, Fgfr2, Fam53b, Inpp5a, Or13a19, Rassf7, Mir210, Taldo1, Brsk2, Pex11g, Lig4, Arhgef7, Erich1, ENSMUSG00000074461, Mcph1, Golga7, Gm45412, Gm9951,
Dctn6, ENSMUSG00000110130, ENSMUSG00000109697, Mfap3l, Csgalnact1, Gmip, Pbx4, Hapln4, Ncan, Fcho1, Zfp882, Tpm4, Nwd1, Gm45288, Gm9725, Gm35850, Gm45640, Rbl2, Polr2c, Got2, Cmtm4, Cdh13, Mlycd, Cibar2, A330074K22Rik,
Mir7687, ENSMUSG00000097702, Banp, Gm27011, Mir7237, Abcb10, Gm45746, Qtrt1, Gm16853, Rab3d, Gm48256, Chek1, Fez1, Robo3, Gramd1b, Mpzl3, Gm48840, 4930448E22Rik, ENSMUSG00000110864, Gm31816, Dixdc1, Skic8, Fbxo22, ENSMUSG00000111180, ENSMUSG00000111169,
Gm47350, ENSMUSG00000095892, Spg21, Trip4, Usp3, Rnf111, Gm37879, Tex9, 4930509E16Rik, Rfx7, ENSMUSG00000065037, C920006O11Rik, Irak1bp1, ENSMUSG00000111820, 9430037G07Rik, Mthfs, Gm37805, ENSMUSG00000097777, Gm37195, Spsb4, Bfsp2, Gm29208, Pcbp4, Gm28959, Gm17118,
Naa80, Hyal3, Gmppb, Cimip7, Ip6k2, ENSMUSG00000093067, Cnot10, Rbms3, 5830454E08Rik, Gm47159, Lars2, Syn1, F8a, F8, Fundc2, Arhgef9, Atp7a, Hmgn5, ENSMUSG00000102207, Slc25a53, Dcx, Gm8199, Txlng, Rrs1, ENSMUSG00000079671,
Vcpip1, Gm39590, Cspp1, Gm38223, Eya1, Eloc, D030040B21Rik, ENSMUSG00000102495, Zfp451, Mir5103, ENSMUSG00000102336, Arhgef4, Smim39, Gm38049, Gm38033, Cox5b, Pou3f3, Gm28906, Gm28323, Stat1, Ormdl1, Pms1, Gm28778, ENSMUSG00000061863, Mpp4,
Gm37977, Gm15464, Gm29185, Pnkd, Ctdsp1, Rnf25, Stk36, Cnppd1, Retreg2, Gm28294, Gm28386, ENSMUSG00000065055, Mir5126, Trip12, Fbxo36, Spata3, Htr2b, Ptma, Spp2, Prlh, Ramp1, Ube2f, Capn10, Ano7, Gm28536,
Dtymk, Macir, Serpinb5, ENSMUSG00000101179, Slc35f5, Lemd1, Btg2, Ppp1r12b, Shisa4, Nr5a2, Tsen15, Colgalt2, Gm15479, Gm25588, Dhx9, Xpr1, Lhx4, Tor3a, Pigc, Gm38304, Dnm3, Gm37644, Gm37982, Mir6347, Nuf2,
Dusp12, Gm26620, Gm16564, Sccpdh, Pycr2, Enah, Fbxo28, Gm10516, Gm37055, Sertad4, Ipcef1, Ginm1, B430219N15Rik, Ust, Stxbp5, ENSMUSG00000112146, ENSMUSG00000089023, Stx11, Hivep2, Sgk1, Akap7, Arhgap18, Ptprk, Ncoa7, Tspyl4,
Fyn, Slc60a2a, Cdk19, Afg1l, Sec63, Sobp, Bend3, Cd24a, Hace1, ENSMUSG00000110843, Asf1a, Mcm9, Pkib, Ddit4, Kifbp, ENSMUSG00000105203, Egr2, Arid5b, ENSMUSG00000037747, Gm40692, Cabin1, Gstt2, Mif, Smarcb1, Krtap10-28,
Agpat3, Gm47992, Pdxk, Cdc34, Palm, Gamt, Sppl2b, Zbtb7a, Eef2, Dohh, Nfic, Hcfc2, Aldh1l2, Washc4, Fbxo7, ENSMUSG00000097692, Tmpo, Nr2c1, Plxnc1, Socs2, Gm33377, Dusp6, Cep290, Tmtc3, Gm23105,
Osbpl8, Nap1l1, Tph2, Tbc1d15, Helb, Llph, Tbc1d30, Srgap1, Avpr1a, Mon2, Slc16a7, Gm47862, Tsfm, Dctn2, ENSMUSG00000086499, ENSMUSG00000087163, Gls2, Cnpy2, Smarcc2, Pa2g4, Dgka, Patz1, Rnf185, 8430429K09Rik, Osbp2,
Gal3st1, Ykt6, Snora9, Snhg15, Upp1, Gm28401, Rab1a, Cep68, Ugp2, Commd1, Cct4, Ahsa2, 1700030C12Rik, Gm47279, Sanbr, Pus10, Pex13, Gm12094, Gm8098, Sptbn1, Cimip6, Asb3, Erlec1, Fgf18, Pwwp2a,
Ublcp1, Adam19, Mgat1, Cnot6, Rufy1, Aff4, Sparc, 2810021J22Rik, Med9, Med9os, Rasd1, Shmt1, Usp22, ENSMUSG00000064939, Specc1, Adora2b, Arhgap44, ENSMUSG00000085926, Stx8, Cfap52, 9130213A22Rik, Rnf227, Cyb5d1, Naa38, Nlgn2,
Tmem256, Slc25a11, Rnf167, Pimreg, Xaf1, Tax1bp3, Emc6, Mir22hg, Rilp, Mir3971, Crk, Tlcd3a, Nsrp1, Mir423, Nufip2, Bltp2, Tmem97, Lyrm9, Ksr1, Rnf135, Cct6b, Zfp830, AA465934, Ap2b1, Brip1,
Brip1os, Tubd1, Rps6kb1, ENSMUSG00000108634, Gm15893, Scpep1, Mmd, Nxph3, ENSMUSG00000085578, 4833417C18Rik, Hoxb4, Mir10a, Hoxb3, Nfe2l1, Socs7, Arhgap23, Gm11614, Ormdl3, Psmd3, ENSMUSG00000085955, Rara, Smarce1, Rab5c, Stat3, Tubg2,
Brca1, Mpp3, Ubtf, ENSMUSG00000086283, Nsf, Kansl1, Cep95, 1810010H24Rik, Pitpnc1, ENSMUSG00000084978, Cep112, Rgs9, Arsg, Prkar1a, ENSMUSG00000085985, Kcnj2, Vcf1, Cpsf4l, 1700092K14Rik, Nat9, Slc38a12, Wbp2, Ubald2, Gm11731, Sec14l1,
Gm11734, Gm11737, Rbfox3, Cbx4, Gm11752, Gaa, Endov, A930037H05Rik, Cep131, Sirt7, Mir6936, Pycr1, Dcxr, Csnk1d, Wdr45b, Tbcd, Rab10, Asxl2, 1110002L01Rik, Gm31938, Rdh14, ENSMUSG00000103287, 4921511I17Rik, Mycn, Nbas,
Gm35725, Mir6387, Cimip5, Pdia6, Ywhaq, Gm4419, Klf11, Mboat2, 2900060N12Rik, Rsad2, Sox11, Gm31333, Lamb1, Hbp1, Gm16267, Agmo, Etv1, Lrrn3, Pnpla8, Gm47096, Nrcam, Prkd1, Scfd1, Egln3, Mia2,
Fkbp3, Gpr135, Six4, Sertad4b-ps, Rhoj, Esr2, Zbtb1, Zbtb25, Hspa2, Sptb, Fntb, Churc1, Tmem229b, ENSMUSG00000097729, Med6, Map3k9, ENSMUSG00000113303, Dcaf4, Riox1, Gm26571, Entpd5, Eif2b2, Tmed10, Gm47819, Tgfb3,
Gm48008, Cipc, Ahsa1, Vipas39, ENSMUSG00000106561, Adck1, Gm5655, Gm47177, ENSMUSG00000114190, Gm10432, Ttc7b, Dglucy, Cpsf2, Ndufb1, Unc79, Serpina3h, Eml1, Ppp2r5c, Gm19605, Gm26912, Cdc42bpb, Kif26a, Gm38123, Crip2, Itgb8,
Tasor2, Klf6, ENSMUSG00000114195, Gm48375, H2bc12, H2ac12, C230035I16Rik, ENSMUSG00000104750, H3c7, H3c6, H4c4, H4c3, ENSMUSG00000075029, Carmil1, Dusp22, Exoc2, ENSMUSG00000056257, Serpinb6a, Ripk1, Tubb2b, Fam217a, Fars2, Ssr1, ENSMUSG00000098481, Eef1e1,
Pak1ip1, A730081D07Rik, Gm26877, Phactr1, Nol7, Cd83, Gm47781, Dtnbp1, Tpmt, Kdm1b, ENSMUSG00000114959, Ninj1, Fgd3, Nfil3, Gm2762, Sfxn1, Simc1, Rnf44, Tspan17, Zfp346, Nsd1, Prr7, Fam193b, Mir874, Hnrnpa0,
Ubqln1, Isca1, ENSMUSG00000089875, Gm48396, Gas1, ENSMUSG00000102282, Gm30709, Zfp367, Gm47513, Habp4, Gm17039, Gm28044, Zfp953, Gm47902, ENSMUSG00000112964, Gm46430, Pcsk1, Mctp1, ENSMUSG00000050334, Gm55122, Hapln1, Jmy, Gm48730, Hmgcr, Gfm2

Transcription factor: Olig2 (oligodendrocyte transcription factor 2)
